Organism: Homo sapiens
Source: Rat Genome Database disease ontology annotations
Evidence codes: IAGP association of genotype and phenotype

Genes annotated directly (1):
- MAP3K3 (mitogen-activated protein kinase kinase kinase 3): IAGP from OMIM; IAGP from ClinVar PMID:25741868

Disease: cerebral cavernous malformation 5
A cerebral cavernous malformation that has material basis in somatic mutation in the MAP3K3 gene on chromosome 17q23.3.
Identifier: DOID:0061396
Synonyms: CCM5; Cerebral cavernous malformations 5; VERRUCOUS VENOUS MALFORMATION
Parent terms: is a Familial Cerebral Cavernous Malformation
